GO term: mannan polymerase II complex
Species: Candidozyma auris
Database: Gene Ontology annotations
Description: A complex with alpha-(1->6)-mannosyltransferase activity, located in the cis Golgi membrane; adds mannan to N-linked glycans on proteins as part of the elongation of alpha 1,6-linked Man backbone. In S. cerevisiae, contains Mnn9p, Anp1p, Mnn10p, Mnn11p, and Hoc1p.
Identifier: GO:0140497
Parent terms: is a mannan polymerase complex
Aspect: cellular component
Evidence codes: IEA electronic annotation

Genes annotated directly (2):
- B9J08_000132: part of, IEA
- B9J08_001916: part of, IEA
